Organism: Drosophila melanogaster
Source: Gene Ontology annotations
Aspect: biological process
Evidence codes: IDA direct assay

Genes annotated directly (2):
- Ms (Myosuppressin): involved in, IDA PMID:10818250
- FMRFa (FMRFamide): involved in, IDA PMID:10818250

Further genes annotated to more specific terms (1):
AstC

GO term: negative regulation of heart contraction
Any process that stops, prevents, or reduces the frequency, rate or extent of heart contraction.
Identifier: GO:0045822
Synonyms: down regulation of heart contraction; down-regulation of heart contraction; downregulation of heart contraction
Parent terms: is a regulation of heart contraction; is a negative regulation of blood circulation
Regulates: negatively regulates heart contraction
Child terms with annotated genes: negative regulation of heart rate (3)
